Glycoprotein Metabolic Process (GO:0009100)
Homo sapiens, Enrichr library GO Biological Process 2026

Set type: genes annotated to a Gene Ontology biological process
Resource: http://www.geneontology.org/

Genes (82):
A4GNT, ADAMTS13, AGA, ALG1, ALG1L2, ALG2, ALG3, AQP11, ARFGEF1, ATP7A, B3GALNT2, B3GALT2, B3GALT5, B3GNT5, B3GNT6, B4GALT5, B4GALT7, C20orf173, CNMD, COG3, COG7, DAD1, DDOST, ERP44, FBXO17,
FBXO2, FBXO27, FBXO44, FBXO6, FKTN, FUT1, FUT2, FUT4, FUT5, FUT6, FUT7, FUT9, GAL3ST2, GAL3ST4, GALNTL5, GCNT1, GCNT2, GLB1, GMPPB, GOLGA2, GOLPH3, HIF1A, HPSE, LARGE1, MAN2B1,
MAN2B2, MANBA, MGAT4A, MGAT4B, NCCRP1, NEU2, NEU4, NGLY1, NPC1, NUS1, OGA, PCSK6, PMM2, POFUT3, SERP1, ST3GAL1, ST3GAL2, ST3GAL3, ST3GAL4, ST3GAL5, ST3GAL6, ST6GALNAC1, ST6GALNAC2, ST6GALNAC3, ST6GALNAC6,
ST8SIA2, ST8SIA3, ST8SIA4, ST8SIA6, STT3B, TMEM59, TNIP1
